Phenotype: abnormal T-helper 2 cell differentiation
Species: Mus musculus
Database: Mouse Genome Informatics, Mammalian Phenotype annotations of single-gene genotypes
Description: atypical production of or inability to produce the type of T-helper cell whose cytokine production promotes defense against extracellular parasites and humoral immune responses typical of allergy
Identifier: MP:0008092
Synonyms: abnormal helper T cell type 2 cell differentiation; abnormal helper T lymphocyte type 2 cell differentiation; abnormal helper T-cell type 2 cell differentiation; abnormal helper T-lymphocyte type 2 cell differentiation; abnormal T helper 2 cell differentiation; abnormal TH2 cell differentiation
Parent terms: is a abnormal T-helper 2 cell morphology; is a abnormal CD4-positive T cell differentiation

Genes whose perturbation gives this phenotype (17):
- Batf (basic leucine zipper transcription factor, ATF-like): Batf<tm1.1Ejt>/Batf<tm1.1Ejt> PMID:20421391
- Bhlhe41 (basic helix-loop-helix family, member e41): Bhlhe41<tm1.2Cdon>/Bhlhe41<tm1.2Cdon> PMID:19881507
- C3ar1 (complement component 3a receptor 1): C3ar1<tm1Raw>/C3ar1<tm1Raw> PMID:12421977
- Card11 (caspase recruitment domain family, member 11): Card11<tm1Xav>/Card11<tm1Xav> PMID:16751370
- Cish (cytokine inducible SH2-containing protein): Cish<tm1.2Cdon>/Cish<tm1.2Cdon> PMID:23727894
- Col10a1 (collagen, type X, alpha 1): Col10a1<tm1Ksec>/Col10a1<tm1Ksec> PMID:22692895
- Icosl (icos ligand): Icosl<tm1Mak>/Icosl<tm1Mak> PMID:12833154
- Il13 (interleukin 13): Il13<tm1.1Anjm>/Il13<tm1.1Anjm> PMID:9768762; Il13<tm2Anjm>/Il13<tm2Anjm> PMID:9768762
- Il17ra (interleukin 17 receptor A): Il17ra<tm1Koll>/Il17ra<tm1Koll> PMID:20154671
- Il4 (interleukin 4): Il4<tm1.1Wep>/Il4<tm1.1Wep> PMID:18719110
- Map4k3 (mitogen-activated protein kinase kinase kinase kinase 3): Map4k3<Gt(RRO270)Byg>/Map4k3<Gt(RRO270)Byg> PMID:21983831
- Pgap3 (post-GPI attachment to proteins 3): Pgap3<tm1.1Ymra>/Pgap3<tm1.1Ymra> PMID:23864655
- Rsad2 (radical S-adenosyl methionine domain containing 2): Rsad2<tm1Kchc>/Rsad2<tm1Kchc> PMID:19047684
- Slc1a5 (solute carrier family 1 (neutral amino acid transporter), member 5): Slc1a5<tm1Tac>/Slc1a5<tm1Tac> PMID:24792914
- Stat6 (signal transducer and activator of transcription 6): Stat6<tm1Gru>/Stat6<tm1Gru> PMID:8624821; Stat6<tm1Jni>/Stat6<tm1Jni> PMID:8602264
- Tslp (thymic stromal lymphopoietin): Tslp<tm1(KOMP)Vlcg>/Tslp<tm1(KOMP)Vlcg> PMID:22585305
- Zfp35 (zinc finger protein 35): Zfp35<tm1Naka>/Zfp35<tm1Naka> PMID:19783676
